Organism: Homo sapiens
Source: Harmonizome dataset DISEASES Text-mining Gene-Disease Association Evidence Scores
Set type: disease
Association: gene-disease associations from automated text-mining of biomedical literature
Measurement: association by text-mining

Genes (16):
- FOXO4 (forkhead box O4)
- CALD1 (caldesmon 1)
- ACRV1 (acrosomal vesicle protein 1)
- CLEC2A (C-type lectin domain family 2 member A)
- FH (fumarate hydratase)
- CD68 (CD68 molecule)
- KIT (KIT proto-oncogene, receptor tyrosine kinase)
- MITF (melanocyte inducing transcription factor)
- NGFR (nerve growth factor receptor)
- COL1A1 (collagen type I alpha 1 chain)
- EWSR1 (EWS RNA binding protein 1)
- PDGFB (platelet derived growth factor subunit B)
- SYP (synaptophysin)
- MAPT (microtubule associated protein tau)
- LYZ (lysozyme)
- F8 (coagulation factor VIII)

Gene list: skin sarcoma
